Set: R8BR(WBbt:0003988)
Species: Caenorhabditis elegans
Database: WormEnrichr library Anatomic Associations WormBase 2018
Set type: genes associated with an anatomical structure

Genes (30):
arl-13 arl-6 atp-2 bbs-1 bbs-2 bbs-5 bbs-8 che-13 che-2 cwp-5 dop-4 eat-20 ida-1 ins-2 klp-6 ldb-1 lov-1 mab-20 mab-3 mec-6 nphp-1 nphp-4 osm-12 osm-5 osm-9
pkd-2 sop-3 stam-1 ten-1 unc-130
